Organism: Rattus norvegicus
Source: Rat Genome Database disease ontology annotations
Evidence codes: ISO sequence orthology

Genes annotated directly (7):
- F12 (coagulation factor XII): ISO from CTD PMID:19477491; ISO PMID:21849258 | disease progression, ISO PMID:9129025
- F2 (coagulation factor II, thrombin): disease progression, ISO PMID:9129025
- F7 (coagulation factor VII): disease progression, ISO PMID:9129025
- Kng1 (kininogen 1): ISO from ClinVar PMID:33114181; ISO from CTD PMID:9734886
- Plg (plasminogen): ISO from ClinVar PMID:25741868
- Serpina1 (serpin family A member 1): ISO from ClinVar PMID:28492532
- Serping1 (serpin family G member 1): ISO PMID:15356570; ISO from CTD PMID:19477491 | treatment, ISO PMID:22800873

Further genes annotated to more specific terms (5):
Angpt1, Mak, Myof, C1s, Hs3st6

Disease: hereditary angioedema
An angioedema that is characterized by recurrent episodes of severe swelling of the skin and mucous membranes.
Identifier: DOID:14735
Synonyms: HAE; HANE; hereditary angioedemas; hereditary angioneurotic edema; hereditary angioneurotic edemas
Parent terms: is a autosomal dominant disease; is a angioedema
Child terms with annotated genes: hereditary angioedema 4 (1); hereditary angioedema 5 (1); hereditary angioedema 6 (1); hereditary angioedema 7 (1); hereditary angioedema 8 (1); hereditary angioedema 1 (3); hereditary angioedema 3 (1)
